# Acquired flat foot

Organism: Homo sapiens
Source: Enrichr library DisGeNET
Set type: genes associated with a disease
Resource: https://www.disgenet.org

Genes (103):
ALMS1, ATP6V0A2, ATP6V1E1, ATP7A, ATR, ATRX, B3GALT6, B3GAT3, B4GALT7, BAZ1B, BCR, BRWD3, C12orf57, CANT1, CHCHD10, CHST3, CLIP2, COL1A1, COL1A2, COL2A1, COL5A1, COL5A2, CREBBP, CRKL, CRLF1,
CTSC, CUL7, DACT1, DEAF1, DPM3, ELN, EP300, FBN1, FKBP14, FLI1, FLII, FLNA, FLNB, FMR1, FOXG1, GAN, GDF5, GRIN2D, GRM1, GTF2I, GTF2IRD1, HDAC8, HERC1, HNRNPH2, HSPG2,
IQSEC2, LAS1L, LIMK1, LMNA, LMX1B, MAPK1, MGAT2, MMP2, NONO, NSD1, PACS1, PDPN, PEX6, PHF8, PIEZO2, PLOD1, PROKR2, PYROXD1, RAB33B, RAB7A, RAI1, RFC2, RIN2, RPS6KA3, RYR1,
SALL1, SALL4, SBF1, SEC23A, SIL1, SKI, SLC16A2, SLC39A13, SMAD3, SPRTN, TBL1XR1, TBL2, TBX4, TCF4, TGFB2, TGFB3, TGFBR1, TGFBR2, TNXB, TRPS1, TRPV4, UBE2A, UCHL1, VLDLR, VPS13B,
XYLT2, ZDHHC9, ZNF148
